# TIGD3 (tigger transposable element derived 3)

Organism: Homo sapiens
Source: ChEA3 tissue library, adipose
Content: genes co-expressed with the factor in samples of this tissue

Co-expressed genes (300):
CMTM2, CXCR1, NFE2, FRAT2, CXCR2, SERPINA1, S100A8, HAL, MNDA, JAML, PROK2, FPR1, C19orf38, SELL, CSF3R, CD300LF, TNFRSF10C, TSPAN16, VNN2, GAPT, SELPLG, REM2, TMEM71, CEACAM4, CDA,
CCR3, CCR2, HSH2D, LST1, GLT1D1, SIGLEC5, RP11-321E2.5, RGS18, FCGR3B, GPSM3, EVI2B, OLIG1, ADGRE3, APOBEC3A, ARHGAP9, MXD1, MAP3K7CL, CASP5, CLEC7A, NT5DC4, APOBR, MYO1F, S100A9, LPAR2, S100Z,
CSF2RBP1, TAGAP, RASSF5, HBB, LIMD2, AC079325.6, MS4A3, CLEC1B, LTB, NLRP9P1, MYBL1, NCF1B, WAS, FCN1, PADI2, PIK3CD, C11orf21, PTPRC, LILRA1, ENKUR, VSTM1, CLEC17A, LYN, NUAK2, ICAM3,
RNF149, NCF2, SMAP2, RIPOR2, CFP, FUT7, LY6G6F, MS4A1, SORL1, ADAM8, SRGN, CXCR2P1, CLEC4E, BIN2, CD300E, PRKCB, SNX20, RGS2, HCK, FRAT1, RP11-704M14.2, ADGRG3, CYTIP, GCA, AQP9,
P2RY13, GPR27, MTCO3P5, FCRL3, P2RY10, CABP5, UBB, SEMA4D, FYB1, DPEP3, ADIPOR1, H3-3A, LAT2, PIM2, CXCR4, RGS14, DEF6, HSPE1P18, PHOSPHO1, BTLA, CSF2RB, RAC2, HSPA6, AQP10, KLRB1,
CX3CR1, NFAM1, P2RX5, NME8, CASP1, CD79A, IL7R, PF4, CORO1A, TLR8, CD48, LIPN, S100P, ZDHHC18, GATA1, CD19, PLAC8, ARHGAP30, EVI2A, DPEP2, CTB-133G6.1, ALOX5, CLEC4A, NAPSB, JAK3,
FCRL1, TCL1A, IFIT1B, RAB27A, LILRA2, PTAFR, KRT23, ARRB2, RASSF2, HCLS1, CLEC12B, ASGR2, IL18RAP, NCF1, ITGAL, FOLR3, ERMN, PRF1, ATG16L2, SH2D1B, CERKL, CARD11, TRBC2, PSTPIP1, TRBC1,
GPR19, ACRBP, TRGC1, ANKRD34B, TRAV8-6, DAZAP2, KLRF1, ARHGAP25, FAM30C, IL2RG, R3HDM4, EOMES, IKZF1, PADI4, CD37, BTF3, CMTM5, ITGB7, GNLY, MSL3, TIPE2, CIMAP2, ADGRE1, CD79B, S100A12,
TRAV36DV7, DOK3, KCNH7, LYZ, DENND1C, CTSW, CD247, RASGRP4, OSCAR, ABHD3, CD53, LCK, TRBV6-5, NUP210, IPCEF1, ASF1B, ARMH2, MMP25, DEK, FGR, MGAM, RFC5, GZMK, ZAP70, TACC3,
FAM30B, GCSAM, ALOX5AP, CD2, TRBJ1-6, STAP1, TRBV7-2, CLEC4D, TUBB1, LTA4H, USP1, SIRPB1, TRDV2, SLC25A37, HMGB2, SLAMF6, NOD2, FBXO7, CD5, CYFIP2, TRAF3IP3, KIF21B, NCR3, UBE2D1, LILRB3,
GBX2, TBX21, TRGC2, GZMB, TRAV1-2, NEMP1, TRAV17, NCF1C, TRAV8-2, TRBV18, GPR174, CASP8, CENPU, TRBV20-1, TRAV23DV6, TRBV30, TTC24, TRBV2, DEFA4, GMFG, LGALS2, SH2D1A, TRBV5-6, CNBD1, RP11-44F14.4,
AC008984.7, NCR1, PLXNC1, FPR2, MYBL2, RP11-240E2.2, CCNJL, KRT72, CNPY3, S1PR5, ROPN1L, CD244, TRAT1, FAM169A, TDP2, AIM2, VCPKMT, DSN1, CASP1P2, SLC4A10, SIGLEC10, TMEM154, CCR7, RNASET2, PRAM1
